Organism: Bos taurus
Source: Gene Ontology annotations
Aspect: biological process
Evidence codes: IEA electronic annotation

Genes annotated directly (1):
- STX11 (syntaxin 11): involved in, IEA

GO term: positive regulation of late endosome to lysosome transport
Any process that activates or increases the frequency, rate or extent of late endosome to lysosome transport.
Identifier: GO:1902824
Synonyms: up regulation of late endosome to lysosome transport; up-regulation of late endosome to lysosome transport; upregulation of late endosome to lysosome transport
Parent terms: is a regulation of late endosome to lysosome transport; is a positive regulation of vacuolar transport
Regulates: positively regulates late endosome to lysosome transport
